GO term: translation repressor complex
Species: Rattus norvegicus
Database: Gene Ontology annotations
Description: A protein complex which is capable of translation repressor activity.
Identifier: GO:1903502
Parent terms: is a protein-containing complex
Aspect: cellular component
Evidence codes: ISO sequence orthology

Genes annotated directly (3):
- Eif4e (eukaryotic translation initiation factor 4E): part of, ISO
- Cyfip1 (cytoplasmic FMR1 interacting protein 1): part of, ISO
- Fmr1 (fragile X messenger ribonucleoprotein 1): part of, ISO
